# AKAP17A

Organism: Homo sapiens
Source: miEAA, miRTarBase mature

microRNAs (27):
hsa-let-7a-5p, hsa-miR-1252-5p, hsa-miR-1257, hsa-miR-134-5p, hsa-miR-148a-3p, hsa-miR-148b-3p, hsa-miR-152-3p, hsa-miR-199a-5p, hsa-miR-199b-5p, hsa-miR-30a-3p, hsa-miR-30d-3p, hsa-miR-30e-3p, hsa-miR-3118, hsa-miR-3164, hsa-miR-33a-3p, hsa-miR-3609, hsa-miR-4276, hsa-miR-4302, hsa-miR-4307, hsa-miR-4711-5p, hsa-miR-548ah-5p, hsa-miR-548az-5p, hsa-miR-548t-5p, hsa-miR-6126, hsa-miR-627-3p,
hsa-miR-6820-3p, hsa-miR-6864-5p
